# astral microtubule anchoring at mitotic spindle pole body

Organism: Candida parapsilosis CDC317
Source: Gene Ontology annotations
Aspect: biological process
Evidence codes: IEA electronic annotation

Any process in which an astral microtubule is maintained in a specific location in a cell by attachment to a mitotic spindle pole body. Microtubules attach to spindle pole bodies at the minus end.

Genes annotated directly (1):
- CPAR2_204760 (uncharacterized protein): acts upstream of or within, IEA

Identifier: GO:1990734
Parent terms: is a microtubule anchoring at spindle pole body
